# CD4 T cells, Bladder

Organism: Homo sapiens
Source: singleCellBase
Tissue: Bladder

Markers, PMID 32460812 (3):
CD4, IL7R, TNFRSF4

Subtypes: CD4+ T cells
Papers: Single-cell RNA sequencing reveals the tumor microenvironment and facilitates strategic choices to circumvent treatment failure in a chemorefractory bladder cancer patient
